HMGN3 (high mobility group nucleosomal binding domain 3)
Homo sapiens, ChEA3 tissue library, circulatory

Content: genes co-expressed with the factor in samples of this tissue

Co-expressed genes (300):
ARL4A, TPRKB, SRP14, BEX2, ENY2, NPC2, PSMA2, MKKS, SNRPE, MRPL22, SNRPB2, RBX1, VPS29, SVBP, COX6C, TMSB4X, TCEAL1, DBI, RBM8A, SRP9, PIGC, MRPS14, ATP5MG, CIAO2A, HINT1,
TRMT112, TMEM258, TMEM50B, SARNP, SKP1, PTMA, TRMT10C, RNF130, RBIS, STMN1, PIGBOS1, HMGB1, H3-3A, RBP1, VAMP8, HAUS1, ARL6IP1, NDUFA2, SS18L2, PAIP2, EXOSC8, HSBP1, AC011043.2, AC011841.1, PSMA4,
ATP5MJ, NUDT7, AC073072.7, SERF1A, FMC1, DNAJA1, COIL, SLC30A3, METTL18, ATP5F1E, SUB1, RNASE1, UFC1, RPL15P18, THYN1, BEX4, ABRACL, COA3, COX7C, ARMCX7P, H2AZ1, CAMTA1, KIF9, RAMP2, SMARCE1,
RPS27A, CWC15, NFU1, SNRPG, COMMD1, COPS9, NDUFC1, RPL5P8, COMMD2, PNRC2, SNRPD3, DRC11, TMA7, RPL41, COMMD10, SPINK5, TPD52, HSPE1, ITLN1, KBTBD3, DNAJC8, GGCT, HMGB2, BLMH, MICOS10,
PCLAF, SUMO2, PSMA3, DAZAP2, SRSF3, BTF3, TSN, SNRPF, DUSP11, IFITM2, FKBP3, SELENOH, ATP5MC2, RPL3P2, UQCRQ, CUTC, RP11-288E14.2, C2orf76, RPL15, COX14, ACTG1P9, UFD1, NMRK1, EFNA1, CARD16,
SEM1, MMP28, MRPL45, MRPL48, BORCS7, CTA-351J1.1, ING4, RP13-512J5.1, RPL10AP2, RPS14, ID3, VCF2, COX7A2, RP11-846F4.6, VAMP5, RP11-51O6.1, HMGB1P1, HAPLN3, SLC35A1, NGDN, DNAJC19, ANP32A, FABP5, POLR1H, RPL23A,
UTP11, RP11-564A8.4, MDK, KGD4, FRG1, SLC25A5, CZIB, TCN2, HIKESHI, NDUFB3, HMGN5, LIPT1, DPY30, CKS2, JPH3, PPT1, MDP1, RPL5, ZNF706, TXNL1, SNRNP35, C1orf54, ANAPC16, HMGB3, RPL7,
ATP5PF, SERF1B, CLDND1, MGST2, IK, CD40, ASF1A, RPL36A, MED4, EBPL, LSM3, NAXE, RBM22, GJA4, ECSCR, DYNLL1, RNF7, RPS13, PIN4, HOXA10, TMEM126B, DDX5, PBDC1, S100A10, PRCP,
PRPF38A, RPL34, TMEM126A, RPS28, COPS4, TMEM60, MGST3, LRRC70, SPCS2P4, LPAR6, EEF1AKMT1, SLC50A1, MRPL50, ENTPD1, SDHAF2, MANSC1, KRTCAP2, BEX5, TMEM14A, HMGN2, TMCC3, GIMAP2, AC011043.1, CTD-2510F5.6, UQCR11,
ISY1, RBBP4, MRPS18C, MRPL14, TRIAP1, CBX3, NBDY, UQCC2, CACYBP, RPL35P5, RP3-375P9.2, COXFA4, RPS20, GDF3, BMP4, MED7, UBBP4, CHCHD1, SIRAL1, NUDCD2, SNRPD1, PSME2, GSTK1, AAMDC, S1PR4,
RPL5P34, HMGB1P5, UQCC5, LAMTOR2, ATP23, SYNJ2BP-COX16, MRPL51, HPF1, PDCL3, CDKN1C, TCEAL4, CDC26, TIMM8B, ATP5PO, RPL24P2, TAF11, KRT35, ARL6IP5, CAPZA2, CASP6, SSBP1, RP11-435F17.1, DNAAF4, PDCL, MED30,
CHKA, NDUFB8, IDNK, MRPL13, RPAIN, FSCN3, RPL10, PMS2P1, TM4SF1, MTCP1, PDE9A, MRPS10, RBM17, RPL5P3, CTC-484M2.1, TMEM88, AMZ2P1, NDUFB5, RPSAP8, APEX1, TCEAL9, RPS19, HSCB, BRMS1L, MAGOH
